# MP:0000379 decreased hair follicle number

Organism: Mus musculus
Source: Enrichr library MGI Mammalian Phenotype 2017
Set type: genes associated with a phenotype

Genes (34):
Gorab, Trps1, Ksr1, Irf6, Scd1, Tal1, Lhx2, Stag1, Ncoa6, Zdhhc13, Pnn, Lef1, Fgfr2, Slc27a4, Fgf10, Atr, Itgb6, B4galt1, Ctnnb1, Pds5a, Gsdma3, Mta2, TP63, Fig4, Twist2,
Kl, Cisd2, Sfn, St14, Brca1, Egfr, Prss8, Edaradd, Lgr4
